# Plasma cell, Bone marrow

Organism: Mus musculus
Source: CellMarker 2.0
Tissue: Bone marrow
Condition: normal

Marker genes (1):
- Sdc1 (syndecan 1): reported as CD138; experiment (PMID 19716372)

Cell Ontology: CL:0000786
Papers: Cloning and expression of murine Ig genes from single B cells. Journal of immunological methods 2009 (PMID 19716372)
